Organism: Homo sapiens
Source: Enrichr library Rare Diseases AutoRIF Gene Lists
Set type: genes associated with a disease
Resource: https://amp.pharm.mssm.edu/geneshot/

Genes (94):
ABCB1 ABCB10 ABCB4 ABCB7 ABCG2 ABO ACD ADA AGA AIP ALAS1 ALAS2 ARC AREG BCR BCRP1 BLM BTC C2 C3 C5 CARS1 CBLIF CD34 CD36
CLPX CPO CPOX CRB3 CYP2A6 CYP2E1 CYP3A4 CYP3A5 CYP7B1 DAP DDC EGF EGFR EPGN EPO EREG ERG FABP7 FANCM FECH GAPDH GDF15 GPT HAMP HBEGF
HEBP1 HEXA HEYL HFE HLA-A HMBS HMOX1 HNF4A HP ITCH JMJD6 KIN LAT MAF MAP1A MARS1 MC1R MGMT MMUT MX1 NARS1 NDP NFE2L2 OTC PKLR
POLE POMC PPOX PUS1 RHO SCD SFN SLC25A37 SP1 SUCLA2 TET2 TF TPO TRPA1 TRPV1 U2AF2 UROD UROS ZMYM3

Set: Erythropoietic protoporphyria
